# endocytosis: decreased (part 1 of 3)

Organism: Saccharomyces cerevisiae S288C
Source: Saccharomyces Genome Database phenotype annotations

The uptake and delivery of external materials or membrane constituents by the invagination of a small region of the plasma membrane to form a new membrane-bounded vesicle.

Genes whose perturbation gives this phenotype (548):
- GID12 (Gid12p): null, systematic mutation set, defective internalization of a chimeric Snc1p reporter, GFP-Snc1-Suc2 PMID:19506040
- YNR005C: null, systematic mutation set, defective internalization of a chimeric Snc1p reporter, GFP-Snc1-Suc2 PMID:19506040; null, classical genetics, methionine excess, defective internalization in methionine-induced endocytosis of Mup1p with fluorescence remaining at  PMID:32744498; null, systematic mutation set, nitrogen starvation, class 3 mutant specifically defective in starvation-induced sorting of internalized Mup1p with fluor PMID:32744498
- YNL338W: null, systematic mutation set, nitrogen starvation, class 1 mutant specifically defective in starvation-induced internalization of Mup1p with fluorescen PMID:32744498
- PDR17: null, systematic mutation set, defective internalization of a chimeric Snc1p reporter, GFP-Snc1-Suc2 PMID:19506040
- YNL108C: null, systematic mutation set, nitrogen starvation, class 1 mutant specifically defective in starvation-induced internalization of Mup1p with fluorescen PMID:32744498
- ERG2: conditional, classical genetics, permissive temperature (24°C), defective fluid-phase endocytosis PMID:7929582; conditional, classical genetics, permissive temperature (24°C), uptake was defective both at 24 deg C, and at 37 deg C PMID:7929582
- YGL109W: null, systematic mutation set, defective internalization of a chimeric Snc1p reporter, GFP-Snc1-Suc2 PMID:19506040
- CSF1: null, systematic mutation set, defective internalization of a chimeric Snc1p reporter, GFP-Snc1-Suc2 PMID:19506040
- END3: conditional, classical genetics, permissive temperature (24°C), defect in the internalization step of receptor-mediated endocytosis PMID:8380177; null, systematic mutation set, defective internalization of a chimeric Snc1p reporter, GFP-Snc1-Suc2 PMID:19506040; null, classical genetics, severe defect in fluid-phase endocytosis PMID:24039741
- RRT16: null, systematic mutation set, defective internalization of a chimeric Snc1p reporter, GFP-Snc1-Suc2 PMID:19506040
- RPA49: null, systematic mutation set, defective internalization of a chimeric Snc1p reporter, GFP-Snc1-Suc2 PMID:19506040
- PRY2: null, systematic mutation set, nitrogen starvation, class 1 mutant specifically defective in starvation-induced internalization of Mup1p with fluorescen PMID:32744498
- SNT309 (Snt309p): null, systematic mutation set, defective internalization of a chimeric Snc1p reporter, GFP-Snc1-Suc2 PMID:19506040
- VPS45: null, systematic mutation set, nitrogen starvation, class 2 mutant specifically defective in starvation-induced sorting of internalized Mup1p with fluor PMID:32744498
- MUD2: null, systematic mutation set, defective internalization of a chimeric Snc1p reporter, GFP-Snc1-Suc2 PMID:19506040
- MGM1: null, systematic mutation set, defective internalization of a chimeric Snc1p reporter, GFP-Snc1-Suc2 PMID:19506040
- ARG56: null, systematic mutation set, defective internalization of a chimeric Snc1p reporter, GFP-Snc1-Suc2 PMID:19506040
- VMR1: null, systematic mutation set, nitrogen starvation, class 1 mutant specifically defective in starvation-induced internalization of Mup1p with fluorescen PMID:32744498
- TAF14 (TATA-binding protein-associated factor TAF14): null, systematic mutation set, defective internalization of a chimeric Snc1p reporter, GFP-Snc1-Suc2 PMID:19506040
- SLZ1: null, systematic mutation set, defective internalization of a chimeric Snc1p reporter, GFP-Snc1-Suc2 PMID:19506040
- RXT2: null, systematic mutation set, defective internalization of a chimeric Snc1p reporter, GFP-Snc1-Suc2 PMID:19506040
- YGR160W: null, systematic mutation set, defective internalization of a chimeric Snc1p reporter, GFP-Snc1-Suc2 PMID:19506040
- AIP1: null, systematic mutation set, defective internalization of a chimeric Snc1p reporter, GFP-Snc1-Suc2 PMID:19506040
- VPS4 (AAA family ATPase VPS4): conditional, classical genetics, permissive temperature (24°C), defective fluid-phase endocytosis PMID:7929582; null, systematic mutation set, defective internalization of a chimeric Snc1p reporter, GFP-Snc1-Suc2 PMID:19506040; null, classical genetics, methionine excess, defective internalization in methionine-induced endocytosis of Mup1p with fluorescence remaining at  PMID:32744498; 2 more
- GIP4: null, systematic mutation set, nitrogen starvation, class 1 mutant defective in starvation-induced internalization of Mup1p with fluorescence remaining  PMID:32744498
- HIS7: null, systematic mutation set, defective internalization of a chimeric Snc1p reporter, GFP-Snc1-Suc2 PMID:19506040
- KAP122: null, systematic mutation set, defective internalization of a chimeric Snc1p reporter, GFP-Snc1-Suc2 PMID:19506040
- HUR1: null, systematic mutation set, defective internalization of a chimeric Snc1p reporter, GFP-Snc1-Suc2 PMID:19506040
- UME6: null, systematic mutation set, defective internalization of a chimeric Snc1p reporter, GFP-Snc1-Suc2 PMID:19506040
- SYP1: null, classical genetics, defective internalization of a chimeric Snc1p reporter, GFP-Snc1-Suc2 reporter PMID:19506040; null, systematic mutation set, defective internalization of a chimeric Snc1p reporter, GFP-Snc1-Suc2 PMID:19506040
- PMR1: null, systematic mutation set, defective internalization of a chimeric Snc1p reporter, GFP-Snc1-Suc2 PMID:19506040
- YNL057W: null, systematic mutation set, nitrogen starvation, class 1 mutant specifically defective in starvation-induced internalization of Mup1p with fluorescen PMID:32744498
- GCN20: null, systematic mutation set, nitrogen starvation, class 1 mutant specifically defective in starvation-induced internalization of Mup1p with fluorescen PMID:32744498
- SFH5: null, systematic mutation set, nitrogen starvation, class 1 mutant specifically defective in starvation-induced internalization of Mup1p with fluorescen PMID:32744498
- ATG32: null, systematic mutation set, nitrogen starvation, class 1 mutant specifically defective in starvation-induced internalization of Mup1p with fluorescen PMID:32744498
- BCK1: null, systematic mutation set, defective internalization of a chimeric Snc1p reporter, GFP-Snc1-Suc2 PMID:19506040
- RPL19B: null, systematic mutation set, defective internalization of a chimeric Snc1p reporter, GFP-Snc1-Suc2 PMID:19506040
- TED1: null, classical genetics, methionine excess, defective internalization in methionine-induced endocytosis of Mup1p with fluorescence remaining at  PMID:32744498; null, systematic mutation set, nitrogen starvation, class 1 mutant defective in starvation-induced internalization of Mup1p with fluorescence remaining  PMID:32744498
- RPN10 (proteasome regulatory particle base subunit RPN10): null, systematic mutation set, nitrogen starvation, class 1 mutant specifically defective in starvation-induced internalization of Mup1p with fluorescen PMID:32744498
- ADH4: null, systematic mutation set, defective internalization of a chimeric Snc1p reporter, GFP-Snc1-Suc2 PMID:19506040
- RPL31A: null, systematic mutation set, defective internalization of a chimeric Snc1p reporter, GFP-Snc1-Suc2 PMID:19506040
- APS1: null, systematic mutation set, defective internalization of a chimeric Snc1p reporter, GFP-Snc1-Suc2 PMID:19506040
- ENO1: null, systematic mutation set, defective internalization of a chimeric Snc1p reporter, GFP-Snc1-Suc2 PMID:19506040
- PFK1: null, systematic mutation set, defective internalization of a chimeric Snc1p reporter, GFP-Snc1-Suc2 PMID:19506040
- BDF1: null, systematic mutation set, defective internalization of a chimeric Snc1p reporter, GFP-Snc1-Suc2 PMID:19506040
- SCP160: null, systematic mutation set, defective internalization of a chimeric Snc1p reporter, GFP-Snc1-Suc2 PMID:19506040
- PEP5: reduction of function, classical genetics PMID:35404387
- RPL23B: null, systematic mutation set, defective internalization of a chimeric Snc1p reporter, GFP-Snc1-Suc2 PMID:19506040
- YKL063C: null, systematic mutation set, defective internalization of a chimeric Snc1p reporter, GFP-Snc1-Suc2 PMID:19506040
- MRS1: null, systematic mutation set, defective internalization of a chimeric Snc1p reporter, GFP-Snc1-Suc2 PMID:19506040
- RPE1: null, systematic mutation set, defective internalization of a chimeric Snc1p reporter, GFP-Snc1-Suc2 PMID:19506040
- SIW14: null, classical genetics, fluid-phase endocytosis assayed by lucifer yellow uptake PMID:15020461
- OPI3: null, systematic mutation set, defective internalization of a chimeric Snc1p reporter, GFP-Snc1-Suc2 PMID:19506040
- CWH43: null, systematic mutation set, defective internalization of a chimeric Snc1p reporter, GFP-Snc1-Suc2 PMID:19506040
- SNF8: null, systematic mutation set, defective internalization of a chimeric Snc1p reporter, GFP-Snc1-Suc2 PMID:19506040; null, classical genetics, methionine excess, defective internalization in methionine-induced endocytosis of Mup1p with fluorescence remaining at  PMID:32744498; null, systematic mutation set, nitrogen starvation, class 3 mutant specifically defective in starvation-induced sorting of internalized Mup1p with fluor PMID:32744498
- OST6: null, systematic mutation set, defective internalization of a chimeric Snc1p reporter, GFP-Snc1-Suc2 PMID:19506040
- YDR455C: null, systematic mutation set, defective internalization of a chimeric Snc1p reporter, GFP-Snc1-Suc2 PMID:19506040
- RHO5 (Rho family GTPase RHO5): null, systematic mutation set, nitrogen starvation, class 1 mutant specifically defective in starvation-induced internalization of Mup1p with fluorescen PMID:32744498
- SRP1: unspecified, classical genetics PMID:17286805
- RPS24A: null, systematic mutation set, defective internalization of a chimeric Snc1p reporter, GFP-Snc1-Suc2 PMID:19506040
- PET191: null, systematic mutation set, defective internalization of a chimeric Snc1p reporter, GFP-Snc1-Suc2 PMID:19506040
- DLS1: null, systematic mutation set, defective internalization of a chimeric Snc1p reporter, GFP-Snc1-Suc2 PMID:19506040
- TDA4: null, systematic mutation set, defective internalization of a chimeric Snc1p reporter, GFP-Snc1-Suc2 PMID:19506040
- ABZ2: null, systematic mutation set, defective internalization of a chimeric Snc1p reporter, GFP-Snc1-Suc2 PMID:19506040
- YAR1: null, systematic mutation set, defective internalization of a chimeric Snc1p reporter, GFP-Snc1-Suc2 PMID:19506040
- CRM1: conditional, classical genetics, permissive temperature (30°C), defect observed at both 30 deg C and 37 deg C PMID:17286805
- TOP1: null, systematic mutation set, defective internalization of a chimeric Snc1p reporter, GFP-Snc1-Suc2 PMID:19506040
- HOG1: null, systematic mutation set, defective internalization of a chimeric Snc1p reporter, GFP-Snc1-Suc2 PMID:19506040
- CTF8: null, systematic mutation set, nitrogen starvation, class 1 mutant specifically defective in starvation-induced internalization of Mup1p with fluorescen PMID:32744498
- YSC84: null, classical genetics, mild defect in fluid-phase endocytosis PMID:34010635
- SAC1: null, classical genetics, severe defect (~88.0%) in the internalization of α-factor; defect in vesicle internalization PMID:40550329
- DOP1: repressible, classical genetics, fluid-phase endocytosis is disrupted, with impaired transport of FM4-64 from the TGN to the vacuole; PMID:30981741
- SIN3: null, systematic mutation set, defective internalization of a chimeric Snc1p reporter, GFP-Snc1-Suc2 PMID:19506040
- MUP3: null, systematic mutation set, nitrogen starvation, class 1 mutant specifically defective in starvation-induced internalization of Mup1p with fluorescen PMID:32744498
- YJL120W: null, systematic mutation set, defective internalization of a chimeric Snc1p reporter, GFP-Snc1-Suc2 PMID:19506040
- CAN1 (arginine permease CAN1): null, systematic mutation set, defective internalization of a chimeric Snc1p reporter, GFP-Snc1-Suc2 PMID:19506040
- YPR1: null, systematic mutation set, defective internalization of a chimeric Snc1p reporter, GFP-Snc1-Suc2 PMID:19506040
- ALG9 (dolichyl-P-Man:Man(6)GlcNAc(2)-PP-dolichol alpha-1,2-mannosyltransferase): null, systematic mutation set, defective internalization of a chimeric Snc1p reporter, GFP-Snc1-Suc2 PMID:19506040
- SCS7: null, systematic mutation set, defective internalization of a chimeric Snc1p reporter, GFP-Snc1-Suc2 PMID:19506040
- ADE3 (trifunctional formate-tetrahydrofolate ligase/methenyltetrahydrofolate cyclohydrolase/methylenetetrahydrofolate dehydrogenase ADE3): null, systematic mutation set, defective internalization of a chimeric Snc1p reporter, GFP-Snc1-Suc2 PMID:19506040
- YPS1 (aspartyl protease): null, systematic mutation set, defective internalization of a chimeric Snc1p reporter, GFP-Snc1-Suc2 PMID:19506040
- RAV1: null, classical genetics, decreased rate of trafficking from an early endocytic intermediate to the vacuole; defective constit PMID:15090613
- SAC6: null, classical genetics PMID:8335001; null, systematic mutation set, defective internalization of a chimeric Snc1p reporter, GFP-Snc1-Suc2 PMID:19506040; null, classical genetics, severe defect in fluid-phase endocytosis PMID:24039741
- HOF1: null, systematic mutation set, defective internalization of a chimeric Snc1p reporter, GFP-Snc1-Suc2 PMID:19506040
- CCS1: null, systematic mutation set, defective internalization of a chimeric Snc1p reporter, GFP-Snc1-Suc2 PMID:19506040; null, systematic mutation set, nitrogen starvation, class 1 mutant specifically defective in starvation-induced internalization of Mup1p with fluorescen PMID:32744498
- YOR364W: null, classical genetics, methionine excess, defective internalization in methionine-induced endocytosis of Mup1p with fluorescence remaining at  PMID:32744498; null, systematic mutation set, nitrogen starvation, class 1 mutant defective in starvation-induced internalization of Mup1p with fluorescence remaining  PMID:32744498
- SNC1: null, classical genetics PMID:11029060
- NHP10: null, systematic mutation set, defective internalization of a chimeric Snc1p reporter, GFP-Snc1-Suc2 PMID:19506040
- FUS3: null, classical genetics, defective internalization of a chimeric Snc1p reporter, GFP-Snc1-Suc2 reporter PMID:19506040; null, systematic mutation set, defective internalization of a chimeric Snc1p reporter, GFP-Snc1-Suc2 PMID:19506040
- VPS24: null, systematic mutation set, defective internalization of a chimeric Snc1p reporter, GFP-Snc1-Suc2 PMID:19506040; null, classical genetics, methionine excess, defective internalization in methionine-induced endocytosis of Mup1p with fluorescence remaining at  PMID:32744498; null, systematic mutation set, nitrogen starvation, class 3 mutant specifically defective in starvation-induced sorting of internalized Mup1p with fluor PMID:32744498
- PHO85: null, systematic mutation set, defective internalization of a chimeric Snc1p reporter, GFP-Snc1-Suc2 PMID:19506040
- SCS2: null, systematic mutation set, defective internalization of a chimeric Snc1p reporter, GFP-Snc1-Suc2 PMID:19506040
- KSP1: null, systematic mutation set, defective internalization of a chimeric Snc1p reporter, GFP-Snc1-Suc2 PMID:19506040
- YAP1801: null, systematic mutation set, defective internalization of a chimeric Snc1p reporter, GFP-Snc1-Suc2 PMID:19506040
- YCL007C: null, systematic mutation set, defective internalization of a chimeric Snc1p reporter, GFP-Snc1-Suc2 PMID:19506040
- MMS22: null, systematic mutation set, defective internalization of a chimeric Snc1p reporter, GFP-Snc1-Suc2 PMID:19506040
- SLS1: null, systematic mutation set, defective internalization of a chimeric Snc1p reporter, GFP-Snc1-Suc2 PMID:19506040
- LSM1 (Lsm1p): null, systematic mutation set, defective internalization of a chimeric Snc1p reporter, GFP-Snc1-Suc2 PMID:19506040
- FIS1: null, systematic mutation set, nitrogen starvation, class 1 mutant specifically defective in starvation-induced internalization of Mup1p with fluorescen PMID:32744498
- HIS6: null, systematic mutation set, defective internalization of a chimeric Snc1p reporter, GFP-Snc1-Suc2 PMID:19506040; null, systematic mutation set, nitrogen starvation, class 1 mutant specifically defective in starvation-induced internalization of Mup1p with fluorescen PMID:32744498
- VMA2 (H(+)-transporting V1 sector ATPase subunit B): null, systematic mutation set, defective internalization of a chimeric Snc1p reporter, GFP-Snc1-Suc2 PMID:19506040
- SSK2: null, systematic mutation set, defective internalization of a chimeric Snc1p reporter, GFP-Snc1-Suc2 PMID:19506040
- APM2: null, systematic mutation set, defective internalization of a chimeric Snc1p reporter, GFP-Snc1-Suc2 PMID:19506040; null, systematic mutation set, nitrogen starvation, class 1 mutant specifically defective in starvation-induced internalization of Mup1p with fluorescen PMID:32744498
- ECM34: null, systematic mutation set, nitrogen starvation, class 1 mutant specifically defective in starvation-induced internalization of Mup1p with fluorescen PMID:32744498
- HAL5: null, systematic mutation set, nitrogen starvation, class 1 mutant specifically defective in starvation-induced internalization of Mup1p with fluorescen PMID:32744498
- ARC35: conditional, classical genetics, elevated temperature (37°C), uptake was defective at 37 deg C, with a minor defect at 24 deg C PMID:7929582; conditional, classical genetics, permissive temperature (24°C), defective fluid-phase endocytosis PMID:7929582
- TPM1: null, systematic mutation set, defective internalization of a chimeric Snc1p reporter, GFP-Snc1-Suc2 PMID:19506040
- NPL6: null, systematic mutation set, defective internalization of a chimeric Snc1p reporter, GFP-Snc1-Suc2 PMID:19506040
- ALG8 (dolichyl-P-Glc:Glc1Man(9)GlcNAc(2)-PP-dolichol alpha-1,3-glucosyltransferase): null, systematic mutation set, defective internalization of a chimeric Snc1p reporter, GFP-Snc1-Suc2 PMID:19506040
- IAH1: null, systematic mutation set, defective internalization of a chimeric Snc1p reporter, GFP-Snc1-Suc2 PMID:19506040
- DEP1: null, systematic mutation set, defective internalization of a chimeric Snc1p reporter, GFP-Snc1-Suc2 PMID:19506040
- SKG1: null, systematic mutation set, defective internalization of a chimeric Snc1p reporter, GFP-Snc1-Suc2 PMID:19506040
- DLT1 (Dlt1p): null, systematic mutation set, defective internalization of a chimeric Snc1p reporter, GFP-Snc1-Suc2 PMID:19506040
- AIM20: null, systematic mutation set, nitrogen starvation, class 1 mutant specifically defective in starvation-induced internalization of Mup1p with fluorescen PMID:32744498
- GUP1: null, systematic mutation set, defective internalization of a chimeric Snc1p reporter, GFP-Snc1-Suc2 PMID:19506040
- GCN2 (serine/threonine-protein kinase GCN2): null, classical genetics, nitrogen starvation, starvation-induced endocytosis of Mup1p is hampered PMID:32744498; null, systematic mutation set, nitrogen starvation, class 1 mutant specifically defective in starvation-induced internalization of Mup1p with fluorescen PMID:32744498
- MDJ1: null, systematic mutation set, defective internalization of a chimeric Snc1p reporter, GFP-Snc1-Suc2 PMID:19506040
- ANS1: null, systematic mutation set, nitrogen starvation, class 1 mutant specifically defective in starvation-induced internalization of Mup1p with fluorescen PMID:32744498
- VPH2: null, systematic mutation set, defective internalization of a chimeric Snc1p reporter, GFP-Snc1-Suc2 PMID:19506040
- ASG1: null, systematic mutation set, defective internalization of a chimeric Snc1p reporter, GFP-Snc1-Suc2 PMID:19506040
- GND2: null, systematic mutation set, defective internalization of a chimeric Snc1p reporter, GFP-Snc1-Suc2 PMID:19506040
- PMP3: null, systematic mutation set, defective internalization of a chimeric Snc1p reporter, GFP-Snc1-Suc2 PMID:19506040
- LOC1: null, systematic mutation set, defective internalization of a chimeric Snc1p reporter, GFP-Snc1-Suc2 PMID:19506040
- SND3: null, systematic mutation set, defective internalization of a chimeric Snc1p reporter, GFP-Snc1-Suc2 PMID:19506040
- SRN2: null, systematic mutation set, defective internalization of a chimeric Snc1p reporter, GFP-Snc1-Suc2 PMID:19506040
- DCK1: null, systematic mutation set, defective internalization of a chimeric Snc1p reporter, GFP-Snc1-Suc2 PMID:19506040; null, systematic mutation set, nitrogen starvation, class 1 mutant specifically defective in starvation-induced internalization of Mup1p with fluorescen PMID:32744498
- LDB19 (Ldb19p): null, classical genetics, lysine induced endocytosis PMID:18976803; reduction of function, classical genetics, lysine induced endocytosis PMID:18976803; null, classical genetics, methionine excess, defective in methionine-induced, but not starvation-induced endocytosis of Mup1p PMID:32744498
- OTU2: null, systematic mutation set, nitrogen starvation, class 1 mutant specifically defective in starvation-induced internalization of Mup1p with fluorescen PMID:32744498
- MYO5 (myosin 5): null, classical genetics, defective internalization of a chimeric Snc1p reporter, GFP-Snc1-Suc2 reporter PMID:19506040; null, systematic mutation set, defective internalization of a chimeric Snc1p reporter, GFP-Snc1-Suc2 PMID:19506040; null, classical genetics, decrease in clathrin-mediated endocytosis, assayed by pulse-label with the membrane dye FM4-64; ~35% PMID:38899037; 1 more
- CTK1: null, systematic mutation set, defective internalization of a chimeric Snc1p reporter, GFP-Snc1-Suc2 PMID:19506040
- GIM5: null, systematic mutation set, defective internalization of a chimeric Snc1p reporter, GFP-Snc1-Suc2 PMID:19506040
- LHS1: null, systematic mutation set, defective internalization of a chimeric Snc1p reporter, GFP-Snc1-Suc2 PMID:19506040
- CWH41: null, systematic mutation set, defective internalization of a chimeric Snc1p reporter, GFP-Snc1-Suc2 PMID:19506040
- CYB5: null, systematic mutation set, defective internalization of a chimeric Snc1p reporter, GFP-Snc1-Suc2 PMID:19506040
- YGR122W: null, systematic mutation set, defective internalization of a chimeric Snc1p reporter, GFP-Snc1-Suc2 PMID:19506040
- VPS34: conditional, classical genetics, permissive temperature (24°C), defective fluid-phase endocytosis PMID:7929582
- NEW1: null, systematic mutation set, defective internalization of a chimeric Snc1p reporter, GFP-Snc1-Suc2 PMID:19506040
- YET1: null, systematic mutation set, defective internalization of a chimeric Snc1p reporter, GFP-Snc1-Suc2 PMID:19506040
- TBS1: null, systematic mutation set, defective internalization of a chimeric Snc1p reporter, GFP-Snc1-Suc2 PMID:19506040
- VHC1: null, systematic mutation set, defective internalization of a chimeric Snc1p reporter, GFP-Snc1-Suc2 PMID:19506040
- TAH1: null, systematic mutation set, defective internalization of a chimeric Snc1p reporter, GFP-Snc1-Suc2 PMID:19506040
- OSW1: null, systematic mutation set, defective internalization of a chimeric Snc1p reporter, GFP-Snc1-Suc2 PMID:19506040
- TRF5: null, systematic mutation set, nitrogen starvation, class 1 mutant specifically defective in starvation-induced internalization of Mup1p with fluorescen PMID:32744498
- YME1: null, systematic mutation set, defective internalization of a chimeric Snc1p reporter, GFP-Snc1-Suc2 PMID:19506040
- ATP2: null, systematic mutation set, defective internalization of a chimeric Snc1p reporter, GFP-Snc1-Suc2 PMID:19506040
- RPL16B: null, systematic mutation set, defective internalization of a chimeric Snc1p reporter, GFP-Snc1-Suc2 PMID:19506040
- OXA1 (membrane insertase OXA1): null, systematic mutation set, defective internalization of a chimeric Snc1p reporter, GFP-Snc1-Suc2 PMID:19506040
- IRC19: null, systematic mutation set, defective internalization of a chimeric Snc1p reporter, GFP-Snc1-Suc2 PMID:19506040
- ATP18: null, systematic mutation set, nitrogen starvation, class 1 mutant specifically defective in starvation-induced internalization of Mup1p with fluorescen PMID:32744498
- YFS1 (Yfs1p): null, systematic mutation set, defective internalization of a chimeric Snc1p reporter, GFP-Snc1-Suc2 PMID:19506040
- ARN2: null, systematic mutation set, nitrogen starvation, class 1 mutant specifically defective in starvation-induced internalization of Mup1p with fluorescen PMID:32744498
- CAT2 (carnitine O-acetyltransferase CAT2): null, systematic mutation set, nitrogen starvation, class 1 mutant specifically defective in starvation-induced internalization of Mup1p with fluorescen PMID:32744498
- BUB3: null, systematic mutation set, defective internalization of a chimeric Snc1p reporter, GFP-Snc1-Suc2 PMID:19506040
- FYV5: null, systematic mutation set, nitrogen starvation, class 1 mutant specifically defective in starvation-induced internalization of Mup1p with fluorescen PMID:32744498
- YFL013W-A: null, systematic mutation set, defective internalization of a chimeric Snc1p reporter, GFP-Snc1-Suc2 PMID:19506040
- MET18: null, systematic mutation set, defective internalization of a chimeric Snc1p reporter, GFP-Snc1-Suc2 PMID:19506040
- SNF7: null, systematic mutation set, defective internalization of a chimeric Snc1p reporter, GFP-Snc1-Suc2 PMID:19506040
- EFM4: null, classical genetics, very low DNA transfection efficiency PMID:19160456
- ERV25: null, systematic mutation set, defective internalization of a chimeric Snc1p reporter, GFP-Snc1-Suc2 PMID:19506040
- PCP1: null, systematic mutation set, defective internalization of a chimeric Snc1p reporter, GFP-Snc1-Suc2 PMID:19506040
- YLR169W: null, systematic mutation set, defective internalization of a chimeric Snc1p reporter, GFP-Snc1-Suc2 PMID:19506040
- RRM3: null, systematic mutation set, nitrogen starvation, class 1 mutant specifically defective in starvation-induced internalization of Mup1p with fluorescen PMID:32744498
- ADE6: null, systematic mutation set, defective internalization of a chimeric Snc1p reporter, GFP-Snc1-Suc2 PMID:19506040
- GID11: null, systematic mutation set, defective internalization of a chimeric Snc1p reporter, GFP-Snc1-Suc2 PMID:19506040
- HIS5: null, systematic mutation set, defective internalization of a chimeric Snc1p reporter, GFP-Snc1-Suc2 PMID:19506040
- ADK1: null, systematic mutation set, defective internalization of a chimeric Snc1p reporter, GFP-Snc1-Suc2 PMID:19506040
- YAP1802: null, classical genetics, defective internalization of a chimeric Snc1p reporter, GFP-Snc1-Suc2 reporter PMID:19506040; null, systematic mutation set, defective internalization of a chimeric Snc1p reporter, GFP-Snc1-Suc2 PMID:19506040
- EMP24: null, systematic mutation set, defective internalization of a chimeric Snc1p reporter, GFP-Snc1-Suc2 PMID:19506040
- HOC1: null, systematic mutation set, defective internalization of a chimeric Snc1p reporter, GFP-Snc1-Suc2 PMID:19506040
- YVH1: null, systematic mutation set, defective internalization of a chimeric Snc1p reporter, GFP-Snc1-Suc2 PMID:19506040
- NGG1: null, systematic mutation set, nitrogen starvation, class 1 mutant specifically defective in starvation-induced internalization of Mup1p with fluorescen PMID:32744498
- PAP2: null, systematic mutation set, nitrogen starvation, class 1 mutant specifically defective in starvation-induced internalization of Mup1p with fluorescen PMID:32744498
- EMC6: null, systematic mutation set, defective internalization of a chimeric Snc1p reporter, GFP-Snc1-Suc2 PMID:19506040
- INO4: null, systematic mutation set, defective internalization of a chimeric Snc1p reporter, GFP-Snc1-Suc2 PMID:19506040
- ROT2: null, systematic mutation set, defective internalization of a chimeric Snc1p reporter, GFP-Snc1-Suc2 PMID:19506040
- RPL2A: null, systematic mutation set, defective internalization of a chimeric Snc1p reporter, GFP-Snc1-Suc2 PMID:19506040
- SNF12 (Snf12p): null, systematic mutation set, defective internalization of a chimeric Snc1p reporter, GFP-Snc1-Suc2 PMID:19506040; null, systematic mutation set, nitrogen starvation, class 1 mutant specifically defective in starvation-induced internalization of Mup1p with fluorescen PMID:32744498
- STE23: null, systematic mutation set, nitrogen starvation, class 1 mutant specifically defective in starvation-induced internalization of Mup1p with fluorescen PMID:32744498
- LYS9: null, systematic mutation set, defective internalization of a chimeric Snc1p reporter, GFP-Snc1-Suc2 PMID:19506040
- PAU8: null, systematic mutation set, defective internalization of a chimeric Snc1p reporter, GFP-Snc1-Suc2 PMID:19506040
- ALG12: null, systematic mutation set, defective internalization of a chimeric Snc1p reporter, GFP-Snc1-Suc2 PMID:19506040
- PEF1: null, systematic mutation set, defective internalization of a chimeric Snc1p reporter, GFP-Snc1-Suc2 PMID:19506040
- MIC27: null, systematic mutation set, nitrogen starvation, class 1 mutant specifically defective in starvation-induced internalization of Mup1p with fluorescen PMID:32744498
- DOA1: null, systematic mutation set, nitrogen starvation, class 1 mutant specifically defective in starvation-induced internalization of Mup1p with fluorescen PMID:32744498
- ICL2: null, systematic mutation set, defective internalization of a chimeric Snc1p reporter, GFP-Snc1-Suc2 PMID:19506040
- AIM21: null, systematic mutation set, defective internalization of a chimeric Snc1p reporter, GFP-Snc1-Suc2 PMID:19506040; null, classical genetics, small but significant defect in fluid-phase endocytosis PMID:28706108
- SSK1: null, systematic mutation set, defective internalization of a chimeric Snc1p reporter, GFP-Snc1-Suc2 PMID:19506040
- INO1 (inositol-3-phosphate synthase INO1): null, systematic mutation set, defective internalization of a chimeric Snc1p reporter, GFP-Snc1-Suc2 PMID:19506040

Child terms with annotated genes: endocytosis: decreased (sirolimus) (8); endocytosis: decreased (cycloheximide) (3); endocytosis: decreased (FM 4-64 dye) (1); endocytosis: decreased (hydrogen peroxide) (1)
